Neonatal Death
Homo sapiens, Enrichr library DisGeNET

Set type: genes associated with a disease
Resource: https://www.disgenet.org

Genes (20):
- DSP (desmoplakin)
- ETFA (electron transfer flavoprotein subunit alpha)
- ETFB (electron transfer flavoprotein subunit beta)
- ETFDH (electron transfer flavoprotein dehydrogenase)
- FAM20C (FAM20C golgi associated secretory pathway kinase)
- FBN2 (fibrillin 2)
- FGFR3 (fibroblast growth factor receptor 3)
- FLNB (filamin B)
- FOXF1 (forkhead box F1)
- GBA1 (glucosylceramidase beta 1)
- GLE1 (GLE1 RNA export mediator)
- GLI3 (GLI family zinc finger 3)
- HSPG2 (heparan sulfate proteoglycan 2)
- KCNMA1 (potassium calcium-activated channel subfamily M alpha 1)
- LBR (lamin B receptor)
- MBTPS2 (membrane bound transcription factor peptidase, site 2)
- PIP5K1C (phosphatidylinositol-4-phosphate 5-kinase type 1 gamma)
- POMGNT2 (protein O-linked mannose N-acetylglucosaminyltransferase 2 (beta 1,4-))
- SPDL1 (spindle apparatus coiled-coil protein 1)
- WDR81 (WD repeat domain 81)
